Organism: Mus musculus (genes given as human orthologs)
Source: Harmonizome dataset MPO Gene-Phenotype Associations
Set type: phenotype
Association: gene-phenotype associations from phenotyping studies of knockout mice
Measurement: association by various assays depending on phenotype

Genes (30):
AHR, AMH, ASPM, ATR, CFTR, CSF2, DDX20, DMC1, DND1, FSHR, GALP, GNRHR, INHA, KISS1, KISS1R, LHCGR, LIN28A, MARK2, MCPH1, NOS1, NPC1, PROKR2, SH2B1, SPO11, SYCP1,
TET1, UBB, UBE3A, VGF, ZP3

Gene set: abnormal ovary weight
anomaly in the average weight of the female reproductive gland containing the germ cells (Mammalian Phenotype Ontology, MP_0004854)
Link: http://www.informatics.jax.org/searches/Phat.cgi?id=MP:0004854
